Relations of Homo sapiens RPRM in curated interaction databases, through Pathway Commons

RPRM interacts with ADCY9 (BioGRID) [PMID 33961781]; ADGRG3 (IntAct/BioGRID) [PMID 32296183]; AMIGO1 (IntAct/BioGRID) [PMID 32296183]; AQP6 (IntAct/BioGRID) [PMID 32296183]; ARFIP1 (IntAct/BioGRID) [PMID 32296183]; ASGR2 (IntAct/BioGRID) [PMID 32296183]; ATF2 (BIND) [PMID 15546613]; BMPR1A (BioGRID) [PMID 33961781]; BNIP3 (IntAct/BioGRID) [PMID 32296183]; BSCL2 (IntAct/BioGRID) [PMID 32296183]; BTNL9 (IntAct/BioGRID) [PMID 32296183]; C16orf54 (IntAct/BioGRID) [PMID 32296183]; CD33 (IntAct/BioGRID) [PMID 32296183]; CD53 (IntAct/BioGRID) [PMID 32296183]; CD69 (IntAct/BioGRID) [PMID 32296183]; CDK4 (IntAct/BioGRID) [PMID 17353931]; CERK (BioGRID) [PMID 33961781]; CLDN5 (IntAct/BioGRID) [PMID 32296183]; CLDN7 (IntAct/BioGRID) [PMID 32296183]; CLDN9 (IntAct/BioGRID) [PMID 32296183]; CLEC17A (IntAct/BioGRID) [PMID 32296183]; CLEC2D (IntAct/BioGRID) [PMID 32296183]; COQ8A (IntAct/BioGRID) [PMID 32296183]; CREB3 (IntAct/BioGRID) [PMID 21516116]; CTNNB1 (BIND) [PMID 15735679].
RPRM interacts with CUL1 (IntAct/BioGRID) [PMID 17353931]; CXorf66 (IntAct/BioGRID) [PMID 32296183]; DPY19L4 (BioGRID) [PMID 33961781]; E2F1 (BIND) [PMID 11799067, 15619620]; E2F3 (BIND) [PMID 11799067]; E2F4 (BIND) [PMID 11799067, 15525513, 15782160]; EHHADH (IntAct/BioGRID) [PMID 32296183]; ELAVL1 (BioGRID) [PMID 19322201]; EMP1 (IntAct/BioGRID) [PMID 32296183]; ESR1 (BIND) [PMID 15345050]; FAM209A (IntAct/BioGRID) [PMID 32296183]; FAM210B (IntAct/BioGRID) [PMID 32296183]; FATE1 (IntAct/BioGRID) [PMID 25416956, 32296183]; FBXL19 (IntAct/BioGRID) [PMID 32296183]; FBXW11 (IntAct/BioGRID) [PMID 17353931]; FCGR1A (IntAct/BioGRID) [PMID 32296183]; FFAR2 (IntAct/BioGRID) [PMID 32296183]; FGD2 (IntAct/BioGRID) [PMID 32296183]; FKBP7 (IntAct/BioGRID) [PMID 32296183]; FLI1 (BIND) [PMID 16007217]; FNDC9 (IntAct/BioGRID) [PMID 32296183]; FOXO3 (BIND) [PMID 15688014]; GAD2 (IntAct/BioGRID) [PMID 32296183]; GJA5 (IntAct/BioGRID) [PMID 32296183]; GJB3 (IntAct/BioGRID) [PMID 32296183].
RPRM interacts with GJB5 (IntAct/BioGRID) [PMID 32296183]; GNG13 (IntAct/BioGRID) [PMID 32296183]; GPR37L1 (IntAct/BioGRID) [PMID 32296183]; GPR42 (IntAct/BioGRID) [PMID 32296183]; HHLA2 (IntAct/BioGRID) [PMID 32296183]; HIF1A (BIND) [PMID 15780936]; HIP1 (IntAct/BioGRID) [PMID 32296183]; HSD17B13 (IntAct/BioGRID) [PMID 32296183]; IPO11 (BioGRID) [PMID 33961781]; JUN (BIND) [PMID 15546613]; KCNJ6 (IntAct/BioGRID) [PMID 32296183]; LAPTM5 (IntAct/BioGRID) [PMID 32296183]; LHFPL5 (IntAct/BioGRID) [PMID 32296183]; LMNA (BioGRID) [PMID 24623722]; LPAR6 (IntAct/BioGRID) [PMID 32296183]; MBD1 (BIND) [PMID 14633992]; MBD2 (BIND) [PMID 14633992]; MBD3 (BIND) [PMID 14633992]; MECP2 (BIND) [PMID 14633992]; MEN1 (IntAct/BioGRID) [PMID 17353931]; MPP1 (IntAct/BioGRID) [PMID 32296183]; MS4A4A (IntAct/BioGRID) [PMID 32296183]; MTIF3 (IntAct/BioGRID) [PMID 32296183]; MYC (BIND) [PMID 15780936]; NRN1 (BioGRID) [PMID 33961781].
RPRM interacts with OPRD1 (IntAct/BioGRID) [PMID 32296183]; OPRM1 (IntAct/BioGRID) [PMID 32296183]; PBX3 (IntAct/BioGRID) [PMID 32296183]; PDZK1IP1 (IntAct/BioGRID) [PMID 32296183]; PLEKHF2 (IntAct/BioGRID) [PMID 32296183]; PNKP (IntAct/BioGRID) [PMID 32296183]; POLR2A (BIND) [PMID 15899964]; RBL2 (BIND) [PMID 15525513]; SCAND1 (IntAct/BioGRID) [PMID 32296183]; SDCBP (IntAct/BioGRID) [PMID 32296183]; SENP2 (IntAct/BioGRID) [PMID 32296183]; SLC18A1 (IntAct/BioGRID) [PMID 32296183]; SLC19A2 (BioGRID) [PMID 33961781]; SLC38A1 (IntAct/BioGRID) [PMID 32296183]; SMIM3 (IntAct/BioGRID) [PMID 32296183]; SNX11 (IntAct/BioGRID) [PMID 32296183]; SNX12 (IntAct/BioGRID) [PMID 32296183]; SNX3 (IntAct/BioGRID) [PMID 32296183]; SP1 (BIND) [PMID 15780936]; SPACA1 (IntAct/BioGRID) [PMID 32296183]; SPCS1 (BioGRID) [PMID 32296183]; STEAP3 (BioGRID) [PMID 33961781]; STK32C (IntAct) [PMID 17353931]; STOM (IntAct/BioGRID) [PMID 32296183]; SUSD3 (IntAct/BioGRID) [PMID 32296183].
RPRM interacts with SYT16 (IntAct/BioGRID) [PMID 32296183]; TAF1 (BIND) [PMID 15899964, 15988478]; TM4SF18 (IntAct/BioGRID) [PMID 32296183]; TMEM106C (IntAct/BioGRID) [PMID 32296183]; TMEM214 (BioGRID) [PMID 33961781]; TMEM237 (IntAct/BioGRID) [PMID 32296183]; TMEM79 (IntAct/BioGRID) [PMID 25416956, 32296183]; TMEM80 (IntAct/BioGRID) [PMID 32296183]; TMEM86B (IntAct/BioGRID) [PMID 32296183]; TP53 (BIND) [PMID 15780936, 16009130]; TSPO2 (IntAct/BioGRID) [PMID 32296183]; TTPA (IntAct/BioGRID) [PMID 32296183]; TUBA8 (BioGRID) [PMID 32296183]; UGT8 (BioGRID) [PMID 33961781]; WDFY2 (IntAct/BioGRID) [PMID 32296183]; WDR20 (BioGRID) [PMID 33961781]; WLS (BioGRID) [PMID 33961781]; ZDHHC22 (IntAct/BioGRID) [PMID 32296183].